# phosphatase activator activity

Organism: Candida parapsilosis CDC317
Source: Gene Ontology annotations
Aspect: molecular function
Evidence codes: IEA electronic annotation

Binds to and increases the activity of a phosphatase.

Genes annotated directly (2):
- CPAR2_503300 (peptidylprolyl isomerase): enables, IEA
- RRD1 (peptidylprolyl isomerase): enables, IEA

Further genes annotated to more specific terms (2):
- CPAR2_107710 (uncharacterized protein)
- CPAR2_704240 (uncharacterized protein)

Identifier: GO:0019211
Parent terms: is a enzyme activator activity; is a phosphatase regulator activity
Child terms with annotated genes: protein phosphatase activator activity (1); mRNA phosphatase activator activity (1)
